GO term: 3-oxoacyl-[acyl-carrier-protein] synthase activity
Species: Macaca mulatta
Database: Gene Ontology annotations
Description: Catalysis of the reaction: acyl-[acyl-carrier protein] + malonyl-[acyl-carrier protein] = 3-oxoacyl-[acyl-carrier protein] + CO2 + [acyl-carrier protein].
Identifier: GO:0004315
Synonyms: 3-oxoacyl-[acyl-carrier protein] synthase activity; 3-oxoacyl-ACP synthase activity; ketoacyl-ACP synthase activity
Parent terms: is a acyltransferase activity, transferring groups other than amino-acyl groups
Aspect: molecular function
Evidence codes: IBA biological aspect of ancestor; IEA electronic annotation

Genes annotated directly (2):
- FASN (fatty acid synthase): enables, IEA
- OXSM (3-oxoacyl-ACP synthase, mitochondrial): enables, IBA; IEA
